Disease: extrapulmonary tuberculosis
Species: Mus musculus
Database: Alliance of Genome Resources disease annotations
Description: A tuberculosis that occurs at body sites other than the lung.
Identifier: DOID:0050598
Parent terms: is a tuberculosis
Child terms with annotated genes: pleural tuberculosis (12); urogenital tuberculosis (1)
Evidence codes: IEA electronic annotation

Associated genes (6):
- Cd209a (CD209a antigen): implicated via orthology, IEA based on CD209 (Hsa)
- Cd209b (CD209b antigen): implicated via orthology, IEA based on CD209 (Hsa), CLEC4M (Hsa)
- Cd209c (CD209c antigen): implicated via orthology, IEA based on CD209 (Hsa)
- Cd209d (CD209d antigen): implicated via orthology, IEA based on CD209 (Hsa), CLEC4M (Hsa)
- Cd209e (CD209e antigen): implicated via orthology, IEA based on CD209 (Hsa)
- Ereg (epiregulin): implicated via orthology, IEA based on EREG (Hsa)

Further genes annotated to more specific terms (13):
Il33, Tnc, Il4ra, Tlr4, Foxp3, Ccr2, Ccl22, Il27, Ada, Mmp9, Il1rn, Il1b, Ccr5
